ethanol binding
Sus scrofa, Gene Ontology annotations

Binding to ethanol, CH(3)-CH(2)-OH.

Identifier: GO:0035276
Parent terms: is a anion binding; is a alcohol binding
Aspect: molecular function
Evidence codes: IEA electronic annotation

Genes annotated directly (1):
- PRKCE (protein kinase C epsilon): enables, IEA
